# obstructive lung disease

Organism: Caenorhabditis elegans
Source: Alliance of Genome Resources disease annotations
Further genes annotated only to more specific terms: 312
Evidence codes: IEA electronic annotation

A lung disease that is characterized by narrowing of pulmonary airways.

Associated genes (1):
- zmp-5 (Peptidase metallopeptidase domain-containing protein): implicated via orthology, IEA based on MMP1 (Hsa)

Identifier: DOID:2320
Synonyms: obstructive lung diseases; obstructive pulmonary disease; obstructive pulmonary diseases; respiratory airway obstruction
Parent terms: is a lung disease
Child terms with annotated genes: asthma (248); chronic obstructive pulmonary disease (165)
